Compound: PD231244
Species: Homo sapiens
Database: Probes & Drugs

Targets (13):
- TGR: biochemical pActivity 4.9
- DNAB: biochemical pActivity 5.45
- AMPC: biochemical pActivity 4.7
- KDM4E (lysine demethylase 4E): biochemical pActivity 5.2
- KMT2A (lysine methyltransferase 2A): biochemical pActivity 4.7
- MAPT (microtubule associated protein tau): biochemical pActivity 4.85
- L3MBTL1 (L3MBTL histone methyl-lysine binding protein 1): biochemical pActivity 5.1
- HPGD (15-hydroxyprostaglandin dehydrogenase): biochemical pActivity 5.05
- LMNA (lamin A/C): biochemical pActivity 5.1
- RORC (RAR related orphan receptor C): biochemical pActivity 4.45
- ALDH1A1 (aldehyde dehydrogenase 1 family member A1): biochemical pActivity 5.05
- MEN1 (menin 1): biochemical pActivity 4.7
- RAD51 (RAD51 recombinase): biochemical pActivity 5.27
